Organism: Arabidopsis thaliana
Source: Gene Ontology annotations
Aspect: molecular function
Evidence codes: IBA biological aspect of ancestor

Genes annotated directly (1):
- AT2G05140 (phosphoribosylaminoimidazole carboxylase family protein / AIR carboxylase family protein): enables, IBA

GO term: 5-(carboxyamino)imidazole ribonucleotide mutase activity
Catalysis of the reaction: 5-carboxyamino-1-(5-phospho-D-ribosyl)imidazole = 5-amino-1-(5-phospho-D-ribosyl)imidazole-4-carboxylate.
Identifier: GO:0034023
Parent terms: is a intramolecular transferase activity
